leucine-tRNA ligase activity
Mus musculus, Gene Ontology annotations

Catalysis of the reaction: leucine + ATP + tRNA(Leu) = AMP + diphosphate + 2 H+ + Leu-tRNA(Leu).

Identifier: GO:0004823
Synonyms: leucyl-tRNA synthetase activity
Parent terms: is a aminoacyl-tRNA ligase activity
Aspect: molecular function
Evidence codes: IBA biological aspect of ancestor; IEA electronic annotation; IMP mutant phenotype; ISO sequence orthology; ISS sequence or structural similarity

Genes annotated directly (2):
- Lars2 (leucyl-tRNA synthetase, mitochondrial): enables, IEA; IBA; ISO
- Lars1 (leucyl-tRNA synthetase 1): enables, IMP PMID:12060739; IEA; ISS; IBA; 1 more
